# sarcoma

Organism: Homo sapiens
Source: Harmonizome dataset DISEASES Text-mining Gene-Disease Association Evidence Scores
Set type: disease
Association: gene-disease associations from automated text-mining of biomedical literature
Measurement: association by text-mining

A usually aggressive malignant mesenchymal cell tumor most commonly arising from muscle, fat, fibrous tissue, bone, cartilage, and blood vessels. Sarcomas occur in both children and adults. The prognosis depends largely on the degree of differentiation (grade) of the tumor. Representative subtypes are liposarcoma, leiomyosarcoma, osteosarcoma, and chondrosarcoma.. A malignant mesenchymal neoplasm arising exclusively from the soft tissues. Representative examples include soft tissue sarcoma, extraosseous Ewing sarcoma/peripheral primitive neuroectodermal tumor, and malignant hemangiopericytoma.|Neoplasms developing from some structure of the connective and subcutaneous tissue. The concept does not refer to neoplasms located in connective or soft tissue.|A cancer that affects connective tissue resulting in mesoderm proliferation.|A malignant mesenchymal neoplasm arising from muscle tissue, adipose tissue, blood vessels, fibrous tissue, or other supportive tissues excluding the bones.|Type of cancer of the bone, cartilage, fat, muscle, blood vessels, or other connective or supportive tissue. (Experimental Factor Ontology, EFO_0000691)

Genes (799):
EWSR1, FLI1, CD34, F8, HBA1, CD99, HBA2, TP53, CREB3L2, ATF1, FUS, SRC, ENO2, CD68, MDM2, CENPV, MYOG, TRIM44, PAX3, CD4, IL2, SMUG1, CREB3L1, MYOD1, SS18,
MTOR, IGF1R, MLANA, PDGFRA, ZHX2, MB, CALD1, TNF, LYZ, HRAS, ERVW-1, SSX1, FN1, EGFR, FOXO4, PAX7, TAF15, WT1, ETV1, B3GAT1, PTPRC, THY1, CD163, GABARAP, YBX1,
FES, BRAF, AKT1, VEGFA, ALK, SYP, MITF, PCSK5, KIT, CDKN2A, CDK4, NF1, TFE3, PROX1, RHD, ALPL, ALPG, ALPP, FSCN3, ITGAD, IGF2, NR4A3, KRAS, FSCN2, TNFSF10,
ZFPL1, ALB, CSF2, FLT1, CD44, VWF, TAT, COPB2, NCAM1, PDGFB, ABCB1, KRT7, NRAS, KDR, FOXO1, ROS1, CCNB3, VIL1, ETV4, SSX2B, CASP3, PIK3CA, OGA, FSCN1, IGF1,
IL6, CCND1, PTEN, NXT1, FGF2, RB1, MX1, TGFBR3, PGM1, MIB1, DUX4L8, PDGFRB, MET, HMGA2, CASP8, TYMS, HEY1, JAZF1, FLT4, JUN, CREB1, PGR, ACP3, DUX4L6, BAX,
DDIT3, VGLL3, HAUS8, PDPN, CDH1, ERBB2, ESR1, MUC4, NUTM2A, PLCD4, SCFD2, MTHFD2L, IFNA2, HGF, ZNF639, RNASE1, NID1, NSG2, XAGE1B, ANXA5, FASLG, CARTPT, AFP, TOP1, KCTD12,
PCNA, KRT8, CD248, H2AC20, TLE1, H2AC18, H2AC19, HLA-B, SMARCB1, ASPSCR1, TSPO, CLEC18C, FUT4, PARP1, PAPSS1, YWHAE, CLEC18A, SH2D1B, EZR, GLI1, BCOR, CDKN1A, PNPT1, BIRC5, TES,
CDIPT, FOS, VTA1, MTAP, COL1A1, STK26, IFT122, CRK, MMP2, XAGE2, ELF3, PIMREG, PTCH1, MAP2K1, ETS1, PPAT, NOTCH1, DLL4, FRZB, SH2D4B, TEX13A, CSF3, HIF1A, NUTM2B, KATNIP,
RD3, DHDH, LATS1, TERT, BCL2L1, GSAP, STK3, MRGPRX1, CSF1R, RET, UPP1, PAX5, PSME4, FAM193B, FGF1, MDM4, CALB2, CD79A, ERG, HK1, GLB1, STAT3, NPM3, KLF16, DCK,
ALKBH6, NGF, MCF2, GFAP, CDK6, CTNNB1, RANBP2, GYG2, RGPD3, FRY, AFAP1L1, ARHGEF25, PPP2R5E, PAWR, GCC2, PRF1, NUDCD3, BCL6, MYF5, KITLG, NKX2-2, COLQ, GSTA1, CHMP5, EIF4EBP1,
SH2D1A, DHFR, SOX10, TYR, CDH5, STARD9, ACAP2, ZNF395, TRIM56, DNTT, ANO1, CDH3, MLYCD, RNASEH2A, GYPC, CHMP6, PAX2, RPL24, GPR176, MLH1, DICER1, H3-7, NGFR, ITGAM, IDH1,
SLAMF1, OLFM1, CSN1S1, H3-3A, H3-3B, LXN, MSH2, TDO2, IFNA1, UBASH3B, TICAM2, LARS1, EZH2, LOX, UCKL1, INTS1, PROM1, BCL2, GAB1, RUSC2, UCK1, PLG, DTYMK, GSTA3, EML4,
L1CAM, GSTA2, CDAN1, GSTA4, ISG20, FGFR1, KRT20, DTL, RUFY3, HSP90AA1, TNFRSF8, ABCC3, VEGFC, CTSS, CYP2B6, SLC2A1, TYRO3, MMP9, TIMP2, TF, MYCN, MYC, INSR, SUZ12, SH2D5,
FAM133B, MAN1A2, LRFN3, STEAP1, IKZF3, STAG2, NANOG, ANGPT2, TGFB1, SKI, CDH2, TBL3, CREB3L3, HLA-E, TRIM37, POU5F1, TIE1, INS, WARS1, ANGPTL2, PGF, IL3, EML5, CHGA, HLA-A,
UCK2, OR6C2, LYVE1, IRF3, KRR1, BRCA1, VPS4A, PTPRQ, CSN2, CASP9, FGF8, ATP2C1, ACTG1, POU5F1B, LGALS4, PNP, FLII, CALCA, GATD3, LYN, H2AX, EMP2, EFNB2, IL1B, TSG101,
PIWIL1, MAPK3, PIDD1, ZNF83, BHLHE40, CLDN7, COL14A1, MAPK8IP3, RASL11B, SPRY1, SPARC, PPFIBP1, DNAH8, TNFSF9, GAPDH, MCRIP2, VPS28, MAML3, DGCR8, CAT, CAD, CDK2, TNPO1, STAMBP, YEATS4,
CLDN5, NR0B1, ICAM1, RASSF1, PDGFC, CAMTA1, LPO, CLEC3A, GOT1, SRSF1, TNC, THBS1, ERCC5, WEE1, DRC2, TG, CLEC2B, IL1A, RGL2, MAPK11, KRT5, SSX4, SSX4B, CSPG4, VIM,
ZYX, EDA, DOK2, RPS6KB1, CRP, VCL, RIC1, EPHA2, CD19, GPC3, CAV1, EIF2AK3, SCN7A, DOK3, AGO2, CLEC10A, GOT2, FGFR4, CREB3L4, ODC1, NCOA2, KCMF1, PPARG, ITGA2, SOD2,
JARID2, ASRGL1, KLRK1, HDAC9, NFATC2, CTLA4, WNT1, IGHG4, IGFBP3, IL17B, FGFR2, FGF11, SEBOX, KLK3, DNPH1, CDH7, PTHLH, WSB2, CCR5, FOXL1, MFNG, GADD45A, OS9, CD48, SDC2,
SMTN, KRT19, GTSF1, SAFB2, SLITRK4, TNFRSF10B, NES, SOX9, OSTN, MPO, CCN3, F7, NAPSA, TNNT1, DNAJB11, MCAM, KCP, SFTPA1, MAP3K1, HLA-C, S100A9, POU4F1, BRCA2, PRMT8, TRIM63,
PTGS2, STEAP2, EPHB4, NKIRAS1, FANCB, USP6, HPD, LRRC15, MYBBP1A, CFLAR, DDN, PTPRB, SELE, RASA4, F2, UQCRH, CSNK2B, GZMB, MIR222, MAPK9, RNF125, SFRP2, SST, PCSK1, GPR132,
RBM25, MKI67, CHMP4A, PAX8, CDH22, STAT1, DNAI7, SKP1, ZRANB2, LNX1, CHKA, PRMT1, HSP90B1, PDGFD, AGAP2, CLDN1, TFRC, DEFB106B, TIA1, MAGEA4, PRPS2, ETS2, TPK1, CD80, ILK,
DYRK1B, FUT2, YES1, MDK, EXT2, BAIAP3, DNM2, KIAA1549, LDLR, CXCL10, FBXO17, PTPN11, THBD, GART, SIM1, ACTB, CD24, FIP1L1, PAQR3, ADCY7, IARS1, GAK, CTPS1, FGR, CYP3A4,
NUP107, AXL, CHMP4B, DDR2, DOK5, YWHAH, XRN2, MAGEC1, TGM4, POLR2G, FREM3, S100A10, PACS2, CDA, CAPN6, PIM2, UPK3A, MAF, FANCL, CTSD, TSPAN7, ROCK1, MMP1, PIGF, TLE2,
ERBB3, RBP1, MIRLET7E, PYGB, KNG1, ID2, PMEL, SCTR, F3, PROS1, HMBS, PYGL, NFATC3, CDCA2, KLF3, LIG4, BSG, RUNX2, IGFBP2, YAP1, ZNF410, CYCS, BHLHE41, APIP, COL18A1,
CTPS2, WWTR1, CCR8, FOLR3, PPP1R1A, MECOM, FTL, RBM15, CASP10, FADD, TRIP6, ERCC1, LCK, BMP8A, SMARCAD1, NTSR2, BMP2, DNAJA4, PAK1, HNRNPUL1, GP1BA, GJB6, MAGI2, PLAAT1, TGFBR2,
PYGM, CREBBP, PXN, OSM, SHMT1, SEMA4B, MYF6, ZAR1, SCEL, P4HA1, POLA1, RBPJL, KCNN2, MIR203A, KRT18, SLC44A2, GUSB, PLAU, IGHV1-2, PCGF1, MIB2, RPL12, CTRL, MTMR12, WDR76,
NAB2, MSRB3, SHD, GATM, EMCN, AXIN1, IFNB1, FAM120C, CD226, REV3L, TMC6, GSR, KIRREL3, MAP3K3, GGT1, ADSS2, KLF13, MFHAS1, CXCL8, SPIC, IHH, CXCR4, ISG15, TNFAIP3, PIM1,
ADCY10, FTH1, CDKN1B, TNFRSF1A, TPD52, TFG, COPS2, IGHG2, CYP2E1, FMN1, USP15, HARS1, GPS2, DYRK2, FCGR1A, CNTNAP1, PTGES3, F8A1, F8A2, FOXD2, PRSS3, CNTN1, GLS, SH3RF1, ARNT2,
CMA1, TMBIM4, GLS2, KMT2B, TLE3, SRPRA, TEK, CTAG1A, C5AR1, RREB1, APOLD1, CD53, CTAG1B, MYEF2, CLEC11A, FZD2, CITED1, SLC35G5, ANGPT4, TCL1B, TRIM25, ENG, NEK2, BAGE2, WNT11,
HOXD3, REST, SFN, ANKRD2, CD9, CYLD, S100A11, VMP1, EPB41, LRRC4C, NRG1, HOXB3, CAMK2B, FGF9, CLEC2A, CLDN2, C1QTNF12, ADGRV1, CTNS, NEFL, ANKRD1, HTN3, NR4A1, PRAME, S1PR1,
ZKSCAN7, HES5, PRIMA1, CDR2, SMO, SNRPN, SHB, HMOX2, CDR1, RAET1E, TPM3, FDPS, MPG, PTK2, EPCAM, WASF3, MSH3, HAS1, TYRP1, MSH6, CHEK1, LAP3, WDFY2, TMEM51
